PD086296
Homo sapiens, Probes & Drugs

Targets (7):
- PRSS3 (serine protease 3): cellular pActivity 4.6
- TPSG1 (tryptase gamma 1): biochemical pActivity 8.05; cellular pActivity 8.06
- TPSD1 (tryptase delta 1): biochemical pActivity 8.05; cellular pActivity 8.06
- PRSS2 (serine protease 2): cellular pActivity 4.6
- F2 (coagulation factor II, thrombin): biochemical pActivity 4.22; cellular pActivity 4.22
- PRSS1 (serine protease 1): biochemical pActivity 4.6
- TPSAB1 (tryptase alpha/beta 1): biochemical pActivity 8.05; cellular pActivity 8.06
